# Alopecia

Organism: Homo sapiens
Source: DisGeNET, curated associations
Class: Disease or Syndrome

Associated genes (19):
- VDR (vitamin D receptor): score 0.50; CTD; 2 papers
- SRD5A2 (steroid 5 alpha-reductase 2): score 0.43; CTD; 1 papers
- HR (HR lysine demethylase and nuclear receptor corepressor): score 0.43; CTD; 1 papers
- LSS (lanosterol synthase): score 0.42; GENOMICS_ENGLAND; 1 papers
- HTRA1 (HtrA serine peptidase 1): score 0.41; GENOMICS_ENGLAND; 1 papers
- EDNRA (endothelin receptor type A): score 0.40; GENOMICS_ENGLAND; 1 papers
- AR (androgen receptor): score 0.39; CTD; 1 papers
- MTHFR (methylenetetrahydrofolate reductase): score 0.32; CTD; 1 papers
- ABCC2 (ATP binding cassette subfamily C member 2): score 0.31; CTD; 1 papers
- CRH (corticotropin releasing hormone): score 0.31; CTD; 1 papers
- ZDHHC13 (zDHHC palmitoyltransferase 13): score 0.31; CTD; 1 papers
- PARP1 (poly(ADP-ribose) polymerase 1): score 0.30; CTD; 1 papers
- RHOA (ras homolog family member A): score 0.30; CTD; 1 papers
- ODC1 (ornithine decarboxylase 1): score 0.30; GENOMICS_ENGLAND; 1 papers
- PRKAR1A (protein kinase cAMP-dependent type I regulatory subunit alpha): score 0.30; CTD; 1 papers
- SUPV3L1 (Suv3 like RNA helicase): score 0.30; CTD; 1 papers
- ZFP36 (ZFP36 zinc finger CCCH-type): score 0.30; CTD; 1 papers
- TNFRSF10A (TNF receptor superfamily member 10a): score 0.30; CTD; 1 papers
- BRD4 (bromodomain containing 4): score 0.30; CTD; 1 papers

UMLS: C0002170
